Organism: Mus musculus
Source: RegNetwork

Targets (76):
H2al2c H2ac8 H2al1i Myocd H2ac12 H2aj H2bc3 H2bc8 H2al1f H2bc21 H2az1 H2bl1 Mef2d H2ac18 H2al2b H2al1h H2ab3 H2al1j H2bc7 H2bc13 H2bw2 Bahd1 H2bc6 H2ac19 H2ac21
H2bc1 H2afb1 H2bc27 H2ac11 H2al1g H2ac15 H2ac13 H2al1k Macroh2a1 H2ac25 Rfxank H2ax H2bc11 H2ac23 H2bc12 H2ac1 H2ab1 Mef2a H2ac7 H2bc9 H2al1e H2al1n H2ac6 H2bc24 H2ab2
H2bc15 H2ac22 H2ac4 H2ac10 H2bc23 H2al1b Ankra2 Gli2 H2ac20 H2bc14 H2al1o Hist1h2ap H2al1c Ubc H2az2 H2al1a H2bc26 H2bc22 H2al1d H2al1m Dnajb6 H2bc4 H2bc18 Ncor2 Macroh2a2
Mef2c

Regulator: Hdac5 (histone deacetylase 5)
